# coronary sinus valve morphogenesis

Organism: Sus scrofa
Source: Gene Ontology annotations
Aspect: biological process
Evidence codes: IEA electronic annotation

The process in which the structure of the coronary sinus valve is generated and organized.

Genes annotated directly (1):
- NOTCH1 (notch receptor 1): involved in, IEA

Identifier: GO:0003182
Parent terms: is a heart valve morphogenesis; part of coronary sinus valve development
